Organism: Mus musculus
Source: Alliance of Genome Resources disease annotations
Evidence codes: IEA electronic annotation

Associated genes (3):
- Mbl2 (mannose-binding lectin (protein C) 2): marker via orthology, IEA based on MBL2 (Hsa)
- Ada (adenosine deaminase): marker via orthology, IEA based on ADA (Hsa)
- Tlr5 (toll-like receptor 5): implicated via orthology, IEA based on TLR5 (Hsa)

Disease: Legionnaires' disease
A legionellosis that is characterized by severe form of infection producing pneumonia. Symptoms include fever, chills, and cough.
Identifier: DOID:10457
Synonyms: infection by Legionella pneumophilia; legionella; legionella pneumonia; Legionella pneumophila Infection; Legionella pneumophila Infections; legionnaire's disease
Parent terms: is a legionellosis; is a bacterial pneumonia
